GO term: NAD+ binding
Species: Canis lupus familiaris
Database: Gene Ontology annotations
Description: Binding to the oxidized form, NAD, of nicotinamide adenine dinucleotide, a coenzyme involved in many redox and biosynthetic reactions.
Identifier: GO:0070403
Synonyms: NAD (oxidized) binding; oxidized NAD binding; oxidized nicotinamide adenine dinucleotide binding
Parent terms: is a anion binding; is a NAD binding
Aspect: molecular function
Evidence codes: IEA electronic annotation

Genes annotated directly: enables, IEA (14):
- ALDH1A1 (aldehyde dehydrogenase 1 family member A1)
- ALDH1A3 (aldehyde dehydrogenase 1 family member A3)
- CRYL1 (crystallin lambda 1)
- EHHADH (enoyl-CoA hydratase and 3-hydroxyacyl CoA dehydrogenase)
- HADH (hydroxyacyl-CoA dehydrogenase)
- HADHA (hydroxyacyl-CoA dehydrogenase trifunctional multienzyme complex subunit alpha)
- SIRT1 (sirtuin 1)
- SIRT2 (sirtuin 2)
- SIRT3 (sirtuin 3)
- SIRT4 (sirtuin 4)
- SIRT5 (sirtuin 5)
- SIRT6 (sirtuin 6)
- SIRT7 (sirtuin 7)
- UXS1 (UDP-glucuronate decarboxylase 1)
